Set: SR
Species: Homo sapiens
Database: Harmonizome dataset Sanger Dependency Map Cancer Cell Line Proteomics
Link: https://cellmodelpassports.sanger.ac.uk/passports/SIDM00096
Set type: cell line
Association: gene-cell line associations by differential expression of genes across cell lines
Measurement: protein expression by mass spectrometry

Higher abundance (95):
RPS27, RPS7, ASCL3, GUK1, PRPF40A, RPS23, GALM, RPS10, RPL27, SNRPD1, SCAMP3, RPL9, RPS16, MVP, VILL, CD47, EMC6, AUH, CAMK2D, BAX, C15orf62, UHRF2, NPR2, RNF213, NELFB,
GSDMD, KDSR, TFIP11, SFXN1, RPL13A, JUNB, ICAM3, CDC73, GYG1, PABPC1L, RPS11, RPL35, RPS3, IL1RAP, WDR41, SERPINA1, ALK, RPL37A, RFTN1, RPL30, APOE, TIMP1, STOM, PYM1, F5,
SLK, RPL7A, ANKRD22, RPL6, RPS9, IFI16, DCAF8, RPL34, NTPCR, FLOT1, CLU, APOC3, WDR55, HKDC1, HTRA3, MYO1G, SPOCK1, H6PD, GNPAT, RPLP0, UAP1, RPL21, TNFRSF8, RSBN1L, RAB30,
RPS18, GRK6, RPS6, FLOT2, CDCA2, RAB27A, DDX23, RPL35A, PAF1, ESYT2, RPL28, STX11, RPL3, STAT1, RPS24, RPS15, ERAP1, MON2, COMMD6, VTN

Lower abundance (99):
HDAC6, BCL10, GABARAPL2, NFXL1, FBRS, TFB1M, CNTLN, PLSCR3, NDUFV3, DIS3L2, CLIC4, CSTF3, CENPH, MOCS3, BLOC1S4, MXRA7, HIP1R, AAR2, SSH3, UNG, GLYR1, FKBP14, RBM45, NUP85, CBX1,
SYN1, NDUFAF7, TMEM11, CTNNB1, CHTF8, PRC1, KIF1C, KPNA1, AGTRAP, MTAP, HPDL, IDH2, S100B, IGF2BP3, METTL1, SPAG7, KHNYN, TMEM9, AAMDC, SAP30, ATP2C1, GPD2, POLR3D, TRAPPC5, MFN1,
LOC100421265, LGALS3BP, CDH1, MPHOSPH8, MICB, SIRT2, YEATS4, CORO1B, SPIN1, TOMM34, LOC105369971, ACP6, MED19, ARPC1A, COL6A3, CBR1, MED29, NDFIP1, OTUD4, SLC25A1, MZB1, BUB1B, HELZ2, VCL, KDM4E,
VAMP3, GGCX, SUPT3H, TSPAN3, MLH1, NCDN, CYFIP1, MYO5A, ARPP19, SPR, SENP3, ARL15, NUBPL, ITCH, CLCC1, ARIH2, SYTL4, PAPOLA, PYGO2, CUL4B, MAPK15, TXNL4B, CD44, RAC1
